neurodevelopmental disorder with speech delay, movement abnormalities, and seizures
Rattus norvegicus, Alliance of Genome Resources disease annotations

An autosomal dominant intellectual developmental disorder characterized by motor delay with mildly delayed walking, variably impaired intellectual development with poor or absent speech, behavioral abnormalities, early-onset seizures, and movement abnormalities, including tremor, ataxia, and dyskinesias that has material basis in heterozygous mutation in the UNC13A gene on chromosome 19p13.

Identifier: DOID:0061253
Parent terms: is a autosomal dominant intellectual developmental disorder
Evidence codes: IEA electronic annotation

Associated genes (1):
- Unc13a (unc-13 homolog A): implicated via orthology, IEA based on UNC13A (Hsa)
